Anti-myeloperoxidase antibody positivity
Homo sapiens, Human Phenotype Ontology gene annotations

The presence of autoantibodies in the blood circulation that react against myeloperoxidase.

Identifier: HP:0033559
Synonyms: Anti-MPO antibody positivity; Anti-myeloperoxidase specific antineutrophil cytoplasmic antibody; MPO-ANCA
Parent terms: is a Perinuclear antineutrophil antibody positivity

Genes with this phenotype in their diseases (9):
- CTLA4 (cytotoxic T-lymphocyte associated protein 4): Granulomatosis with polyangiitis (ORPHA:900, frequent)
- CTNNB1 (catenin beta 1): Pilomatrixoma (ORPHA:91414, very rare)
- HLA-DPA1 (major histocompatibility complex, class II, DP alpha 1): Granulomatosis with polyangiitis (ORPHA:900, frequent)
- HLA-DPB1 (major histocompatibility complex, class II, DP beta 1): Granulomatosis with polyangiitis (ORPHA:900, frequent)
- OAS2 (2'-5'-oligoadenylate synthetase 2): autoimmune interstitial lung, joint, and kidney disease (OMIM:621409, 1/1)
- PLD4 (phospholipase D family member 4): Systemic Lupus Erythematosus 18 (OMIM:621369, 1/1)
- PRTN3 (proteinase 3): Granulomatosis with polyangiitis (ORPHA:900, frequent)
- PTPN22 (protein tyrosine phosphatase non-receptor type 22): Granulomatosis with polyangiitis (ORPHA:900, frequent)
- TRAF3 (TNF receptor associated factor 3): immunodeficiency 132B (OMIM:621096, 1/9)
